MALSU1 (Homo sapiens): relations recorded in curated interaction databases

MALSU1 interacts with ACAD10 (BioGRID) [PMID 33961781]; ACSF3 (BioGRID) [PMID 33961781]; ACSS1 (BioGRID) [PMID 33961781]; AHCY (IntAct) [PMID 28877994]; ALDH4A1 (BioGRID) [PMID 33961781]; ARHGEF12 (BioGRID) [PMID 33961781]; ATAD3A (IntAct) [PMID 22453275]; ATP5F1B (IntAct) [PMID 28892042]; ATPAF1 (BioGRID) [PMID 33961781]; BOLA3 (BioGRID) [PMID 33961781]; C1QBP (IntAct) [PMID 28892042]; CHDH (BioGRID) [PMID 33961781]; CHMP2B (IntAct/BioGRID/HPRD) [PMID 16730941]; CIRBP (IntAct/BioGRID) [PMID 28514442, 33961781]; CPS1 (BioGRID) [PMID 33961781]; CTTN (IntAct) [PMID 28877994]; CUL3 (BioGRID) [PMID 35563538]; CYP24A1 (BioGRID) [PMID 33961781]; DARS2 (BioGRID) [PMID 33961781]; DCTD (IntAct/BioGRID) [PMID 25416956, 32296183]; DDX19B (BioGRID) [PMID 33961781]; DDX28 (IntAct/BioGRID) [PMID 28514442, 28892042, 33961781]; DECR1 (BioGRID) [PMID 33961781]; DLAT (IntAct) [PMID 28892042]; DLD (IntAct) [PMID 28892042].
MALSU1 interacts with DLST (IntAct) [PMID 28892042]; ELAC2 (BioGRID) [PMID 33961781]; ERAL1 (IntAct) [PMID 28892042]; EXOSC2 (IntAct/BioGRID) [PMID 26496610]; FAM120A (BioGRID) [PMID 33961781]; FASTKD2 (IntAct) [PMID 28892042]; FDXR (BioGRID) [PMID 33961781]; FECH (BioGRID) [PMID 33961781]; GADD45GIP1 (IntAct/BioGRID) [PMID 28892042, 33961781]; GATB (BioGRID) [PMID 33961781]; GFM1 (BioGRID) [PMID 33961781]; GFM2 (BioGRID) [PMID 33961781]; GLS (BioGRID) [PMID 33961781]; GNRH1 (IntAct/BioGRID) [PMID 28514442, 33961781]; GRSF1 (BioGRID) [PMID 32877691]; GTPBP10 (BioGRID) [PMID 33961781]; GTPBP8 (BioGRID) [PMID 33961781]; GUF1 (BioGRID) [PMID 33961781]; H1-7 (BioGRID) [PMID 33961781]; H3-4 (IntAct/BioGRID) [PMID 30021884]; HADHA (IntAct) [PMID 28892042]; HADHB (BioGRID) [PMID 33961781]; HARS2 (BioGRID) [PMID 33961781]; HNRNPA1 (IntAct/BioGRID) [PMID 26186194, 28514442, 33961781]; HNRNPDL (IntAct/BioGRID) [PMID 26186194, 28514442, 33961781].
MALSU1 interacts with HSPA12B (BioGRID) [PMID 33961781]; HSPA5 (IntAct) [PMID 28892042]; HSPA9 (IntAct) [PMID 28892042]; HSPD1 (IntAct) [PMID 28892042]; HTT (IntAct) [PMID 32814053]; IARS2 (BioGRID) [PMID 33961781]; IDH3G (BioGRID) [PMID 33961781]; INCA1 (IntAct/BioGRID) [PMID 32296183]; JPH4 (IntAct/BioGRID) [PMID 28514442]; LARS2 (BioGRID) [PMID 33961781]; LIN28B (BioGRID) [PMID 33961781]; LMO3 (IntAct/BioGRID) [PMID 32296183]; LRPPRC (IntAct) [PMID 28892042]; MARS2 (BioGRID) [PMID 33961781]; MCAT (IntAct/BioGRID) [PMID 28514442, 28892042, 33961781]; MCCC1 (BioGRID) [PMID 33961781]; MDH2 (BioGRID) [PMID 32877691]; MEOX2 (BioGRID) [PMID 32296183]; METTL15 (BioGRID) [PMID 33961781]; METTL17 (BioGRID) [PMID 32877691]; MGST3 (IntAct) [PMID 29568061]; MIEF1 (IntAct) [PMID 28892042]; MKLN1 (BioGRID) [PMID 33961781]; MOCS1 (BioGRID) [PMID 33961781]; MRM1 (BioGRID) [PMID 29568061].
MALSU1 interacts with MRM2 (BioGRID) [PMID 33961781]; MRM3 (IntAct/BioGRID) [PMID 28514442, 28892042, 33961781]; MRPL1 (BioGRID) [PMID 33961781]; MRPL10 (IntAct/BioGRID) [PMID 28514442, 28892042, 33961781]; MRPL11 (IntAct/BioGRID) [PMID 28892042, 33961781]; MRPL12 (IntAct/BioGRID) [PMID 28514442, 33961781]; MRPL13 (IntAct/BioGRID) [PMID 28892042, 33961781]; MRPL14 (IntAct/BioGRID) [PMID 28892042, 33961781]; MRPL15 (IntAct/BioGRID) [PMID 28892042, 33961781]; MRPL16 (IntAct/BioGRID) [PMID 28892042, 33961781]; MRPL17 (IntAct/BioGRID) [PMID 28892042, 33961781]; MRPL18 (IntAct/BioGRID) [PMID 28892042, 33961781]; MRPL19 (IntAct/BioGRID) [PMID 28892042, 33961781]; MRPL2 (IntAct/BioGRID) [PMID 28892042, 33961781]; MRPL20 (IntAct/BioGRID) [PMID 28892042, 33961781]; MRPL21 (IntAct/BioGRID) [PMID 28892042, 33961781]; MRPL22 (IntAct/BioGRID) [PMID 28892042, 33961781]; MRPL23 (IntAct/BioGRID) [PMID 28892042, 33961781]; MRPL24 (IntAct/BioGRID) [PMID 28892042, 33961781]; MRPL27 (IntAct/BioGRID) [PMID 28892042, 33961781]; MRPL28 (IntAct/BioGRID) [PMID 26186194, 28514442, 28892042, 33961781]; MRPL3 (IntAct/BioGRID) [PMID 28892042, 33961781]; MRPL30 (IntAct/BioGRID) [PMID 28892042, 33961781]; MRPL32 (IntAct/BioGRID) [PMID 28892042, 33961781]; MRPL33 (IntAct) [PMID 28892042].
MALSU1 interacts with MRPL34 (IntAct) [PMID 28892042]; MRPL35 (IntAct/BioGRID) [PMID 28514442, 28892042, 33961781]; MRPL36 (IntAct) [PMID 28892042]; MRPL37 (IntAct/BioGRID) [PMID 26186194, 28514442, 28892042, 33961781]; MRPL38 (IntAct/BioGRID) [PMID 28892042, 33961781]; MRPL39 (IntAct/BioGRID) [PMID 26186194, 28514442, 28892042, 33961781]; MRPL4 (IntAct/BioGRID) [PMID 26186194, 28514442, 28892042, 33961781]; MRPL40 (IntAct/BioGRID) [PMID 28892042, 33961781]; MRPL41 (IntAct/BioGRID) [PMID 28514442, 28892042, 33961781]; MRPL42 (IntAct/BioGRID) [PMID 28514442, 28892042, 33961781]; MRPL43 (IntAct/BioGRID) [PMID 26186194, 28892042, 33961781]; MRPL44 (IntAct/BioGRID) [PMID 28892042, 33961781]; MRPL45 (IntAct/BioGRID) [PMID 28892042, 33961781]; MRPL46 (IntAct/BioGRID) [PMID 28892042, 33961781]; MRPL47 (IntAct/BioGRID) [PMID 26186194, 28514442, 28892042, 33961781]; MRPL48 (IntAct/BioGRID) [PMID 28892042, 33961781]; MRPL49 (IntAct) [PMID 28892042]; MRPL50 (IntAct/BioGRID) [PMID 28514442, 28892042, 33961781]; MRPL51 (IntAct/BioGRID) [PMID 28892042, 33961781]; MRPL52 (IntAct/BioGRID) [PMID 28892042, 33961781]; MRPL53 (IntAct/BioGRID) [PMID 28892042, 33961781]; MRPL54 (IntAct) [PMID 28892042]; MRPL55 (IntAct/BioGRID) [PMID 28892042, 33961781]; MRPL57 (IntAct/BioGRID) [PMID 28892042, 33961781]; MRPL58 (IntAct/BioGRID) [PMID 20186120, 28892042, 33961781].
MALSU1 interacts with MRPL9 (IntAct/BioGRID) [PMID 28892042, 33961781]; MRPS18A (IntAct/BioGRID) [PMID 28892042, 33961781]; MRPS30 (IntAct/BioGRID) [PMID 26186194, 28514442, 28892042, 33961781]; MRRF (BioGRID) [PMID 32877691]; MTERF3 (IntAct) [PMID 28892042]; MTERF4 (IntAct) [PMID 28892042]; MTG1 (BioGRID) [PMID 32877691, 33961781]; MTG2 (IntAct/BioGRID) [PMID 28892042, 32877691, 33961781]; MTHFD1L (BioGRID) [PMID 33961781]; MTIF2 (BioGRID) [PMID 33961781]; MTNAP1 (BioGRID) [PMID 33961781]; MTO1 (BioGRID) [PMID 33961781]; MYBPHL (IntAct/BioGRID) [PMID 32296183]; MYC (BioGRID) [PMID 35013218]; MYCN (BioGRID) [PMID 35013218]; NAPA (IntAct) [PMID 28877994]; NAPG (IntAct) [PMID 28877994]; NDUFAB1 (IntAct/BioGRID) [PMID 28892042, 33961781]; NDUFAF7 (BioGRID) [PMID 33961781]; NOA1 (IntAct) [PMID 28892042]; NSUN4 (IntAct) [PMID 28892042]; NTAQ1 (IntAct/BioGRID) [PMID 32296183]; OGDH (IntAct) [PMID 28892042]; PC (BioGRID) [PMID 33961781]; PCCA (BioGRID) [PMID 33961781].
MALSU1 interacts with PCCB (BioGRID) [PMID 33961781]; PDGFB (IntAct/BioGRID) [PMID 28514442, 33961781]; PDHA1 (IntAct) [PMID 28892042]; PDHB (IntAct) [PMID 28892042]; PDK1 (IntAct/BioGRID) [PMID 28892042, 29568061, 33961781]; PDK2 (IntAct) [PMID 28892042]; PDK3 (IntAct) [PMID 28892042]; PHF19 (IntAct/BioGRID) [PMID 28514442]; PHGDH (IntAct) [PMID 28877994]; PIAS4 (BioGRID) [PMID 33961781]; PLEKHA7 (IntAct) [PMID 28877994]; PLEKHG4 (IntAct/BioGRID) [PMID 32296183]; PMPCA (BioGRID) [PMID 32877691]; PNPT1 (BioGRID) [PMID 33961781]; POLG (BioGRID) [PMID 33961781]; POLRMT (IntAct) [PMID 28892042]; POTEI (BioGRID) [PMID 33961781]; PRORP (BioGRID) [PMID 33961781]; PRR3 (BioGRID) [PMID 33961781]; PTCD1 (IntAct/BioGRID) [PMID 28892042, 33961781]; PUS1 (BioGRID) [PMID 33961781]; RBM42 (IntAct/BioGRID) [PMID 28514442]; RBM47 (BioGRID) [PMID 33961781]; RBMS2 (BioGRID) [PMID 33961781]; RBMS3 (BioGRID) [PMID 33961781].
MALSU1 interacts with RBMX (IntAct/BioGRID) [PMID 26186194, 28514442, 33961781]; RECQL4 (BioGRID) [PMID 29229926]; RPL10 (BioGRID) [PMID 33961781]; RPL13A (BioGRID) [PMID 33961781]; RPL17 (BioGRID) [PMID 33961781]; RPL19 (BioGRID) [PMID 33961781]; RPL27A (BioGRID) [PMID 33961781]; RPN1 (IntAct) [PMID 28877994]; RPRD1B (IntAct) [PMID 28877994]; RPSA (IntAct) [PMID 28877994]; RPUSD3 (BioGRID) [PMID 33961781]; RPUSD4 (BioGRID) [PMID 33961781]; RRBP1 (IntAct) [PMID 28877994]; RSPRY1 (IntAct) [PMID 28877994]; SAFB (IntAct) [PMID 28877994]; SDC4 (IntAct) [PMID 28877994]; SDR39U1 (BioGRID) [PMID 33961781]; SEC13 (IntAct) [PMID 28877994]; SEC23A (IntAct) [PMID 28877994]; SEC23B (IntAct) [PMID 28877994]; SEC24C (IntAct) [PMID 28877994]; SEH1L (IntAct) [PMID 28877994]; SEMA7A (IntAct) [PMID 28877994]; SEPHS1 (IntAct) [PMID 28877994]; SEPTIN2 (IntAct) [PMID 28877994].
MALSU1 interacts with SEPTIN7 (IntAct) [PMID 28877994]; SERPINH1 (IntAct) [PMID 28877994]; SET (IntAct) [PMID 28877994]; SETD1A (IntAct) [PMID 28877994]; SF1 (IntAct) [PMID 28877994]; SFPQ (IntAct) [PMID 28877994]; SGF29 (IntAct) [PMID 28877994]; SGTA (IntAct) [PMID 28877994]; SH3GL1 (IntAct) [PMID 28877994]; SH3KBP1 (IntAct) [PMID 28877994]; SHKBP1 (IntAct) [PMID 28877994]; SIPA1L3 (IntAct) [PMID 28877994]; SIRT3 (BioGRID) [PMID 33961781]; SIRT5 (BioGRID) [PMID 33961781]; SLBP (IntAct) [PMID 28877994]; SLIRP (IntAct) [PMID 28892042]; SMN1 (IntAct) [PMID 28877994]; SMN2 (IntAct) [PMID 28877994]; SMTN (IntAct) [PMID 28877994]; SNRNP70 (IntAct) [PMID 28877994]; SNW1 (IntAct) [PMID 28877994]; SNX9 (IntAct) [PMID 28877994]; SORBS1 (IntAct) [PMID 28877994]; SORBS2 (IntAct) [PMID 28877994]; SP6 (IntAct/BioGRID) [PMID 32296183].
MALSU1 interacts with SPINT1 (IntAct) [PMID 28877994]; SPTAN1 (IntAct) [PMID 28877994]; SPTBN1 (IntAct) [PMID 28877994]; SQSTM1 (IntAct) [PMID 28877994]; SRC (IntAct) [PMID 28877994]; SRRM2 (IntAct) [PMID 28877994]; SRRT (IntAct) [PMID 28877994]; SRSF3 (BioGRID) [PMID 33961781]; SRSF7 (BioGRID) [PMID 33961781]; SSBP1 (BioGRID) [PMID 22939629]; SSR1 (IntAct) [PMID 28877994]; STOML2 (IntAct) [PMID 28877994]; STON2 (IntAct) [PMID 28877994]; SUGCT (BioGRID) [PMID 33961781]; SYNCRIP (BioGRID) [PMID 33961781]; TBRG4 (BioGRID) [PMID 32877691]; TFB1M (IntAct/BioGRID) [PMID 28892042, 33961781]; TOP3A (BioGRID) [PMID 33961781]; TRIM25 (BioGRID) [PMID 29117863]; TRIM55 (IntAct/BioGRID) [PMID 31391242]; TRIM63 (BioGRID) [PMID 31391242]; TRMT61B (IntAct/BioGRID) [PMID 29568061, 33961781]; TRUB2 (BioGRID) [PMID 33961781]; TSFM (BioGRID) [PMID 32877691, 33961781]; UBE2V2 (IntAct) [PMID 19549727].
MALSU1 interacts with VWA8 (BioGRID) [PMID 33961781]; YARS2 (IntAct/BioGRID) [PMID 28892042, 33961781]; YBX1 (IntAct) [PMID 28892042]; YBX2 (BioGRID) [PMID 33961781]; ZC3H3 (IntAct/BioGRID) [PMID 26186194, 28514442, 33961781]; ZFP90 (IntAct/BioGRID) [PMID 32296183]; ZMYND19 (BioGRID) [PMID 33961781]; ZNF274 (IntAct/BioGRID) [PMID 28514442]; ZNF426 (IntAct/BioGRID) [PMID 32296183].